# positive regulation of cell cycle G2/M phase transition

Organism: Homo sapiens
Source: Gene Ontology annotations
Aspect: biological process
Evidence codes: IBA biological aspect of ancestor; IDA direct assay; IEA electronic annotation; IMP mutant phenotype

Any signaling pathway that activates or increases the activity of a cell cycle cyclin-dependent protein kinase to modulate the switch from G2 phase to M phase of the cell cycle.

Genes annotated directly (6):
- ATAD5 (ATPase family AAA domain containing 5): involved in, IMP PMID:23277426
- CDC25A (cell division cycle 25A): involved in, IEA
- CDC25B (cell division cycle 25B): involved in, IEA
- CDC25C (cell division cycle 25C): involved in, IEA
- DYRK3 (dual specificity tyrosine phosphorylation regulated kinase 3): involved in, IDA PMID:29973724; IBA
- NPM1 (nucleophosmin 1): involved in, IDA PMID:22528486

Further genes annotated to more specific terms (20):
RRM1, PHOX2B, CDC7, RAB11A, CDK4, FBXO5, CCNB1, DBF4B, RAD51C, CDK1, CCND1, DTL, PIM1, RAD51B, STOX1, SMARCD3, RCC2, VPS4B, RRM2B, BRD4

Identifier: GO:1902751
Synonyms: up regulation of cell cycle G2/M phase transition; up-regulation of cell cycle G2/M phase transition; upregulation of cell cycle G2/M phase transition
Parent terms: is a positive regulation of cell cycle phase transition; is a regulation of cell cycle G2/M phase transition
Regulates: positively regulates cell cycle G2/M phase transition
Child terms with annotated genes: positive regulation of G2/M transition of mitotic cell cycle (23); positive regulation of G2/MI transition of meiotic cell cycle (3)
